# vitamin metabolic disorder

Organism: Mus musculus
Source: Alliance of Genome Resources disease annotations
Evidence codes: IEA electronic annotation

An inherited metabolic disorder resulting from a deficiency in vitamin or vitamin cofactor transport or metabolism.

Associated genes (2):
- Slc5a6 (solute carrier family 5 (sodium-dependent vitamin transporter), member 6): implicated via orthology, IEA based on CG10444 (Dme), SLC5A6 (Hsa)
- Slc5a8 (solute carrier family 5 (iodide transporter), member 8): implicated via orthology, IEA based on CG10444 (Dme)

Further genes annotated to more specific terms (23):
- Pon1 (paraoxonase 1)
- Thap11 (THAP domain containing 11)
- Dhrs3 (dehydrogenase/reductase 3)
- Mtr (5-methyltetrahydrofolate-homocysteine methyltransferase)
- Mthfd1 (methylenetetrahydrofolate dehydrogenase (NADP+ dependent), methenyltetrahydrofolate cyclohydrolase, formyltetrahydrofolate synthase)
- Ttpa (tocopherol (alpha) transfer protein)
- Gpx3 (glutathione peroxidase 3)
- Calr (calreticulin)
- Cblif (cobalamin binding intrinsic factor)
- Ftcd (formiminotransferase cyclodeaminase)
- Fut2 (fucosyltransferase 2)
- Folr1 (folate receptor alpha)
- Abcd4 (ATP-binding cassette, sub-family D member 4)
- Slc46a1 (solute carrier family 46, member 1)
- Tcn2 (transcobalamin 2)
- Pnpo (pyridoxine 5'-phosphate oxidase)
- Fut2b (fucosyltransferase 2B)
- Mmachc (methylmalonic aciduria cblC type, with homocystinuria)
- Prdx1 (peroxiredoxin 1)
- Cd40lg (CD40 ligand)
- Cbs (cystathionine beta-synthase)
- Cfl1 (cofilin 1, non-muscle)
- Pstpip1 (proline-serine-threonine phosphatase-interacting protein 1)

Identifier: DOID:0050718
Parent terms: is a inherited metabolic disorder
Child terms with annotated genes: cerebral folate receptor alpha deficiency (1); vitamin B12 deficiency (15); autoinflammatory syndrome with cytopenia, hyperzincemia, and hypercalprotectinemia (1); craniosynostosis-scoliosis syndrome (1); combined immunodeficiency and megaloblastic anemia with or without hyperhomocysteinemia (1); familial isolated deficiency of vitamin E (1); pyridoxamine 5'-phosphate oxidase deficiency (1); hereditary folate malabsorption (1); glutamate formiminotransferase deficiency (1)
